Organism: Homo sapiens
Source: MSigDB 2026.2.Hs, GO biological process

Members (5):
SUN1, FBXO47, TERB2, MAJIN, TERB1

Set: GOBP_MEIOTIC_ATTACHMENT_OF_TELOMERE_TO_NUCLEAR_ENVELOPE
meiotic attachment of telomere to nuclear envelope
Exact source: GO:0070197
